GO term: developmental process
Species: Caenorhabditis elegans
Database: Gene Ontology annotations
Description: A biological process whose specific outcome is the progression of an integrated living unit: an anatomical structure (which may be a subcellular structure, cell, tissue, or organ), or organism over time from an initial condition to a later condition.
Identifier: GO:0032502
Parent terms: is a biological_process
Child terms with annotated genes: developmental process involved in reproduction (439); anatomical structure morphogenesis (571); developmental maturation (84); dormancy process (31); developmental induction (2); developmental growth (58); anatomical structure formation involved in morphogenesis (106); anatomical structure development (1428); cellular developmental process (806); maintenance of cell number (4)
Aspect: biological process
Further genes annotated only to more specific terms: 1573
Evidence codes: IBA biological aspect of ancestor; IEA electronic annotation; IMP mutant phenotype

Genes annotated directly (2):
- hipr-1 (Huntington interacting protein related 1): involved in, IMP PMID:17928447
- let-767 (Very-long-chain 3-oxooacyl-coA reductase let-767): involved in, IMP PMID:12905072

Genes annotated directly: involved in, IEA (47):
kin-24, F57B9.8, R11E3.1, spe-8, F26E4.5, mls-1, tbx-35, nhr-67, tbx-2, tbx-30, K09B11.5, tbx-32, C25A8.5, T25B9.4, ZC581.7, F23C8.7, tbx-42, kin-5, F59A3.8, T25B9.5, Y43C5B.2, T06C10.3, Y69E1A.3, kin-21, R05H5.4,
abl-1, tbx-33, Y116A8C.38, M176.9, Y116A8C.24, tbx-7, frk-1, tbx-39, C35E7.10, C55C3.4, kin-26, ZK622.1, C18H7.4, kin-14, sea-1, csk-1, F22B3.8, T21G5.1, C34F11.5, Y52D5A.2, W01B6.5, tbx-40

Genes annotated directly: involved in, IBA (7):
hlh-10, hnd-1, hlh-19, hlh-13, hlh-12, W01G7.4, hlh-8
